Organism: Homo sapiens
Source: Enrichr library Rummagene transcription factors
Set type: gene sets mined from supplementary tables of open-access papers
Resource: https://rummagene.com/

Genes (55):
CCL5, DFFA, TXNRD1, APOA4, GBE1, ISL1, KIF11, IFIT1, ACSL3, CCP110, NOTCH2, NHERF1, DCXR, ALDH18A1, AMELX, CALR, OAS1, TGFB1, ACTN3, FSTL1, COPB2, JAG2, PSMD7, MAL, LYZL4,
PIM1, FGFR3, ACOX1, PPARG, TGFBR3, TNP1, SLC27A2, CFB, APOC4, MDM2, FECH, BAK1, TPD52L1, COL5A1, TMEM97, MYL1, IFIT1B, ENO1, TOP2A, ACADL, GRB2, NRCAM, NDUFS2, AMELY, POLR2G,
PARN, STAT1, SPRY2, C1S, ABLIM3

Gene list: PMC7300082-41598 2020 66556 MOESM11 ESM.xlsx-Supplementary Table 10-ATF3 ATF3
Study: PMC7300082
